Organism: Homo sapiens
Source: Harmonizome dataset COMPARTMENTS Curated Protein Localization Evidence Scores
Set type: cellular component
Association: protein-cellular component associations by integrating evidence from manual literature curation
Measurement: association by literature curation

Genes (3):
UBL4A, GET4, BAG6

Set: er membrane insertion complex
A protein complex that is involved in the post-translational delivery of tail-anchored (TA) membrane proteins to the endoplasmic reticulum. TA membrane proteins, also called type II transmembrane proteins, contain a single C-terminal transmembrane region. Some ER membrane insertion complex subunits are conserved between different species such as mammals and budding yeast. (Gene Ontology, GO_0072379)
